GO term: lipid droplet
Species: Aspergillus nidulans FGSC A4
Database: Gene Ontology annotations
Description: An intracellular non-membrane-bounded organelle comprising a matrix of coalesced lipids surrounded by a phospholipid monolayer. May include associated proteins.
Identifier: GO:0005811
Synonyms: adiposome; lipid body; lipid particle
Parent terms: is a intracellular membraneless organelle
Aspect: cellular component
Evidence codes: IBA biological aspect of ancestor; IEA electronic annotation

Genes annotated directly (1):
- AN0408: is active in, IEA

Genes annotated directly: is active in, IBA (15):
ANIA_05600, ANIA_10875, ANIA_05585, ANIA_04248, ANIA_05877, faa4, ANIA_00850, ANIA_04636, ANIA_00521, ANIA_03276, ANIA_04373, ANIA_07293, ANIA_05379, ANIA_07926, ANIA_03084

Genes annotated directly: located in, IEA (7):
- erg6 (sterol 24-C-methyltransferase)
- ANIA_08878 (ditrans,polycis-polyprenyl diphosphate synthase)
- ANIA_00910 (phosphatidylserine decarboxylase 1)
- ANIA_11072 (diacylglycerol acyltransferase type 2A)
- ANIA_04992 (phospholipid:diacylglycerol acyltransferase)
- ANIA_09189 (uncharacterized protein)
- ANIA_00802 (phosphatidate phosphatase PAH1)

Genes annotated directly: is active in, IBA | located in, IEA (5):
- ANIA_05192 (long-chain fatty acid transporter fatA)
- ANIA_06649 (long-chain fatty acid transporter fatC)
- ANIA_11065 (terpene cyclase/mutase family protein)
- ANIA_08249 (uncharacterized protein)
- ANIA_07747 (bifunctional triacylglycerol lipase/ester hydrolase)
